Organism: Xenopus laevis
Source: Xenbase phenotype annotations

Genes whose perturbation gives this phenotype (2):
- numbl.L (numb homolog-like L homeolog): morpholino injection PMID:24125469
- numbl.S (numb homolog-like S homeolog): morpholino injection PMID:24125469

Phenotype: increased width of pre-chordal neural plate
Increased width of pre-chordal neural plate.
Identifier: XPO:0103675
Synonyms: wider pre-chordal neural plate
